Gene list: GET3
Species: Saccharomyces cerevisiae
Database: YeastEnrichr library PPI Hubs BioGRID 2018
Set type: interaction partners of the named gene

Genes (68):
- AFG3 (AAA family ATPase AFG3)
- AGR2
- BFR1 (Bfr1p)
- C1QTNF1
- CALU
- CPR2 (peptidylprolyl isomerase CPR2)
- CPR5 (peptidylprolyl isomerase family protein CPR5)
- CRH1 (transglycosylase)
- CUE4 (Cue4p)
- DHH1 (DExD/H-box ATP-dependent RNA helicase DHH1)
- DSE4 (endo-1,3(4)-beta-glucanase)
- EFEMP2
- ESP1 (separase)
- EXP1 (Exp1p)
- FIS1 (Fis1p)
- FUR1 (uracil phosphoribosyltransferase)
- GAS1 (1,3-beta-glucanosyltransferase GAS1)
- GCR2 (Gcr2p)
- GEF1 (Gef1p)
- GET1 (GET complex subunit GET1)
- GET2 (GET complex subunit GET2)
- GET3 (guanine nucleotide exchange factor GET3)
- GET4 (protein GET4)
- GPA1 (guanine nucleotide-binding protein subunit alpha)
- GRX2 (dithiol glutaredoxin GRX2)
- GRX7 (glutathione-disulfide reductase GRX7)
- GSF2 (Gsf2p)
- HMG2 (hydroxymethylglutaryl-CoA reductase (NADPH) HMG2)
- HSP104 (chaperone ATPase HSP104)
- ILS1 (isoleucine--tRNA ligase ILS1)
- INO1 (inositol-3-phosphate synthase INO1)
- LSM1 (Lsm1p)
- MDH2 (malate dehydrogenase MDH2)
- MDY2 (Mdy2p)
- MRP4 (mitochondrial 37S ribosomal protein uS2m MRP4)
- MSN4 (stress-responsive transcriptional activator MSN4)
- MSP1 (protein-degrading AAA family ATPase MSP1)
- NAB2 (mRNA-binding protein NAB2)
- OPY2 (Opy2p)
- PEP12 (SNAP receptor PEP12)
- PEX14 (Pex14p)
- PEX15 (Pex15p)
- PEX22 (ubiquitin-protein transferase activating protein PEX22)
- PGA2 (Pga2p)
- POR1 (porin POR1)
- PSK1 (serine/threonine protein kinase PSK1)
- PUF2 (Puf2p)
- RPC82 (DNA-directed RNA polymerase III subunit C82)
- RPN1 (proteasome regulatory particle base subunit RPN1)
- RPN10 (proteasome regulatory particle base subunit RPN10)
- RPN11 (proteasome regulatory particle lid subunit RPN11)
- RPT5 (proteasome regulatory particle base subunit RPT5)
- RVB1 (RuvB family ATP-dependent DNA helicase pontin)
- SBH1 (Arf family guanine nucleotide exchange factor SBH1)
- SEC22 (SNAP receptor SEC22)
- SED5 (t-SNARE syntaxin)
- SGT2 (Sgt2p)
- SKG1 (Skg1p)
- SPI1 (Spi1p)
- SRP102 (Signal recognition particle receptor subunit beta)
- SSB2 (Hsp70 family ATPase SSB2)
- SUC2 (beta-fructofuranosidase SUC2)
- TAT1 (amino acid transporter TAT1)
- TLG2 (t-SNARE syntaxin TLG2)
- VMA5 (H(+)-transporting V1 sector ATPase subunit C)
- YHP1 (Yhp1p)
- YLR297W (uncharacterized protein)
- YSY6 (Ysy6p)
